GO0048821 erythrocyte development
Rattus norvegicus, miEAA, miRWalk GO mature

microRNAs (2):
rno-miR-127-3p, rno-miR-499-5p
